DIAPH1
Homo sapiens, miEAA, NPInter mature

microRNAs (59):
hsa-miR-125b-5p, hsa-miR-450b-3p, hsa-miR-27a-3p, hsa-miR-3121-3p, hsa-miR-183-3p, hsa-miR-532-3p, hsa-miR-302b-3p, hsa-miR-185-3p, hsa-miR-520d-3p, hsa-miR-101-3p, hsa-miR-5590-3p, hsa-miR-548c-3p, hsa-miR-24-2-5p, hsa-miR-23b-3p, hsa-miR-501-3p, hsa-miR-4282, hsa-miR-613, hsa-miR-1229-3p, hsa-miR-874-3p, hsa-miR-1294, hsa-miR-525-3p, hsa-miR-335-3p, hsa-miR-615-3p, hsa-miR-488-3p, hsa-miR-524-3p,
hsa-miR-4644, hsa-miR-4319, hsa-miR-339-5p, hsa-miR-423-5p, hsa-miR-328-3p, hsa-miR-502-3p, hsa-miR-590-3p, hsa-miR-2116-3p, hsa-miR-142-3p, hsa-miR-33b-3p, hsa-miR-485-3p, hsa-miR-198, hsa-miR-3157-5p, hsa-miR-217-5p, hsa-miR-302d-3p, hsa-miR-1283, hsa-miR-665, hsa-miR-640, hsa-miR-1266-5p, hsa-miR-125a-3p, hsa-miR-377-3p, hsa-miR-27b-3p, hsa-miR-513a-3p, hsa-miR-136-3p, hsa-miR-487a-3p,
hsa-miR-154-3p, hsa-miR-381-3p, hsa-miR-520a-3p, hsa-miR-4306, hsa-miR-7-2-3p, hsa-miR-300, hsa-miR-331-3p, hsa-miR-1193, hsa-miR-1306-3p
